Gene set: Carcinoma, Large Cell
Species: Homo sapiens
Database: Harmonizome dataset DisGeNET Gene-Disease Associations
Link: https://www.disgenet.org/browser/0/1/0/C0206704
Set type: disease
Association: gene-disease associations curated from genetic association studies
Measurement: genetic association by data aggregation from genome-wide association and other genetic association studies

Genes (84):
- ABCB1 (ATP binding cassette subfamily B member 1)
- AKT1 (AKT serine/threonine kinase 1)
- ALK (ALK receptor tyrosine kinase)
- ASCL1 (achaete-scute family bHLH transcription factor 1)
- BMI1 (BMI1 proto-oncogene, polycomb ring finger)
- BRCA1 (BRCA1 DNA repair associated)
- BRCA2 (BRCA2 DNA repair associated)
- BSG (basigin (Ok blood group))
- CD274 (CD274 molecule)
- CD44 (CD44 molecule (IN blood group))
- CD80 (CD80 molecule)
- CDKN2A (cyclin dependent kinase inhibitor 2A)
- CEACAM5 (CEA cell adhesion molecule 5)
- CHL1 (cell adhesion molecule L1 like)
- CKAP4 (cytoskeleton associated protein 4)
- CLDN6 (claudin 6)
- COMMD3-BMI1 (COMMD3-BMI1 readthrough)
- CYP1A1 (cytochrome P450 family 1 subfamily A member 1)
- CYP2A6 (cytochrome P450 family 2 subfamily A member 6)
- EGFR (epidermal growth factor receptor)
- ERBB2 (erb-b2 receptor tyrosine kinase 2)
- ERBIN (erbb2 interacting protein)
- ESR1 (estrogen receptor 1)
- FGFR1 (fibroblast growth factor receptor 1)
- FHIT (fragile histidine triad diadenosine triphosphatase)
- FN1 (fibronectin 1)
- GLDC (glycine decarboxylase)
- GSTM1 (glutathione S-transferase mu 1)
- GSTP1 (glutathione S-transferase pi 1)
- HIF1A (hypoxia inducible factor 1 subunit alpha)
- HLA-G (major histocompatibility complex, class I, G)
- HRAS (HRas proto-oncogene, GTPase)
- HSP90AA1 (heat shock protein 90 alpha family class A member 1)
- IGF1 (insulin like growth factor 1)
- IL10 (interleukin 10)
- IL13 (interleukin 13)
- IL32 (interleukin 32)
- IL4 (interleukin 4)
- IL6 (interleukin 6)
- KRAS (KRas proto-oncogene, GTPase)
- KRT19 (keratin 19)
- MBD2 (methyl-CpG binding domain protein 2)
- ME1 (malic enzyme 1)
- MECP2 (methyl-CpG binding protein 2)
- MET (MET proto-oncogene, receptor tyrosine kinase)
- MKS1 (MKS transition zone complex subunit 1)
- MMP7 (matrix metallopeptidase 7)
- MUC16 (mucin 16, cell surface associated)
- MUC4 (mucin 4, cell surface associated)
- NAT2 (N-acetyltransferase 2)
- NKX2-1 (NK2 homeobox 1)
- NRAS (NRAS proto-oncogene, GTPase)
- PAX8 (paired box 8)
- PDYN (prodynorphin)
- PLAT (plasminogen activator, tissue type)
- PPARG (peroxisome proliferator activated receptor gamma)
- PYCARD (PYD and CARD domain containing)
- RAD51 (RAD51 recombinase)
- RAF1 (Raf-1 proto-oncogene, serine/threonine kinase)
- RASSF1 (Ras association domain family member 1)
- RNASE3 (ribonuclease A family member 3)
- RPE65 (retinoid isomerohydrolase RPE65)
- S100A11 (S100 calcium binding protein A11)
- SFTPB (surfactant protein B)
- SLC2A1 (solute carrier family 2 member 1)
- SLC2A3 (solute carrier family 2 member 3)
- SMARCA2 (SWI/SNF related BAF chromatin remodeling complex subunit ATPase 2)
- SOX10 (SRY-box transcription factor 10)
- SPRR1B (small proline rich protein 1B)
- STAT3 (signal transducer and activator of transcription 3)
- STAT6 (signal transducer and activator of transcription 6)
- STK11 (serine/threonine kinase 11)
- STK33 (serine/threonine kinase 33)
- STMN1 (stathmin 1)
- TBC1D9 (TBC1 domain family member 9)
- TGFBR2 (transforming growth factor beta receptor 2)
- TMPO (thymopoietin)
- TP53 (tumor protein p53)
- TP63 (tumor protein p63)
- UBE2C (ubiquitin conjugating enzyme E2 C)
- USP7 (ubiquitin specific peptidase 7)
- UVRAG (UV radiation resistance associated)
- VEGFA (vascular endothelial growth factor A)
- YBX1 (Y-box binding protein 1)
